# ZNF681 (zinc finger protein 681)

Organism: Homo sapiens
Source: ChEA3 tissue library, urinary
Content: genes co-expressed with the factor in samples of this tissue

Co-expressed genes (300):
ZNF726, ZNF253, ZNF273, ZNF100, ZNF708, ZNF506, ZNF675, ZNF738, ZNF431, ZNF714, ZNF549, ZNF426, ZNF430, ZNF254, S100PBP, BMPR1A, ZNF329, ZNF264, ZFP14, ZNF20, ZNF677, SCAI, ECT2L, ZNF429, AVL9,
ZNF347, ZNF257, GTPBP10, ZNF28, ZNF765, SLC35A3, ZNF616, ZNF268, ZNF90, THAP6, ZNF660, SFT2D2, GPR82, RNF222, DPH6, GK5, ZNF788P, TMEM170A, EIF4E, ZNF793, GFOD2, FAM9C, ZNF568, PCDHA9, GOSR1,
GSDMA, TMEM68, MLANA, LYPD5, ORC4, ZNF492, ZNF610, TAS2R4, ZNF320, SEPTIN14, ZNF99, ZNF829, ZNF8, ZNF605, SLC30A6, ZBTB8B, ZNF26, ZNF587, FAM221A, TCEANC2, ZNF490, MPV17L, AC074141.3, ZNF595, GNAI3,
ZNF397, CPSF2, AP4S1, XPNPEP3, DRAXIN, TMEM236, OR7D2, SLC60A2, DNAJC24, ZKSCAN3, HAUS3, ZNF470, ZNF619, C6orf163, TMEM67, ZNF562, ZNF43, GPALPP1, TOR1AIP2, ODCP, ZNF674, ZNF682, ZNF169, RP11-111M22.2, ZNF665,
PAPOLG, C2orf81, RP11-386I23.1, ZFP82, MTPAP, CTD-2245F17.3, CTCFL, ZNF570, ATCAY, CEP43, ZNF813, CHST6, POU5F1B, HERC4, CFAP107, AGBL2, SPP2, RAD51D, ABHD18, RGS17, PXMP4, BCAS4, OPRD1, ARL11, ATP1A4,
L2HGDH, DNAJB7, RP11-226E21.4, ANGEL2, ZNF606, NLRP12, DLEU1, AL354828.1, SAG, OTUD6A, MTO1, THAP5, C3orf62, COX18, USP6NL, GPR157, PDE12, CRLF3, FBXO48, RP11-307A17.2, ZNF630, USP8, ARL17B, PAAF1, ANKRD62,
ZNF556, FAM227A, FCF1, TLCD2, NANOGP1, CA6, PUS10, KIR3DX1, LYRM7, FRRS1L, PCBD2, ZNF551, MAPKAPK5, RP11-169L17.3, SLC25A53, HCAR1, FERRY3, ZNF107, ZNF548, UEVLD, EFCAB11, UBXN2A, ZNF814, CTD-3006G17.2, ZBTB25,
HYAL4, BEND2, BLOC1S6, OR51E2, PABIR3, ZNF844, AF111168.1, TSSC2, NPFFR1, ZBTB3, AGO3, CEP97, RPS6KA5, CTD-2521M24.4, TCF23, ZNF85, ZNF843, ZNF724, LINC02210, ZNF557, LCTL, QTRT2, MRPS17P1, TMEM33, ZBTB8A,
HELB, TRPC5, CRX, ZNF70, SLC67A2, HINFP, PCDHB11, CABP4, MORN3, P2RX5-TAX1BP3, SLC26A8, MANSC1, ZNF891, TMEM182, NEK5, PEX13, ZNF321P, CIROZ, CTD-2206N4.4, BCL2L14, SV2C, SERPINA10, RBM22P2, POC1B, MED17,
PTGES3L, BRDT, FAM151B, CEP76, SLC19A4P, ZNF382, CTRC, LRRC57, SNIP1, CASP16P, CTD-3105H18.14, DRC9, DELEC1, C12orf76, IARS2P1, IZUMO2, TYW5, AC004813.1, DAND5, NEDD4, KCNA7, LRIG2, ADGRD2, YIPF6, ZNF563,
HNRNPA1P54, RP11-286N22.8, ACP7, TAF8, RP11-390M11.1, RP11-586D19.1, LANCL3, CRIPTO3, ZNF774, TERB1, FUT2, WHAMMP2, LRTOMT, ICE2, TMEM239, PCDHGA8, ZNF37BP, ESCO1, SLC6A4, RBM28, RP11-809N15.3, CXorf38, MS4A10, CIMIP5, CDKL5,
CLHC1, C5AR2, CYP1A2, ZNF620, SLC27A5, ZNF567, ZNF776, ZNF639, MPLKIP, ZNHIT3, SVOP, NANOG, ZNF383, DDX50P1, ZNF716, FAAP24, PCDHA10, AC105339.1, TRIM59, SAR1B, PRR23C, MITD1, PCDHB13, HDIP1, RP11-805L22.2
